Organism: Mus musculus
Source: MSigDB 2026.2.Mm, Mammalian Phenotype Ontology

Members (93):
Gli3 Pbxip1 Wnt5a Tgfb2 Pgr Hoxc8 Rpl38 Prkg2 Shh Col9a2 Wnt7a Dusp3 Gli2 Cpap Cbs Mmp14 Lrrk1 Fbn2 Amer1 Inpp4b Cibar1 Smpd3 Nbr1 Col1a1 Sp8
Bmp5 Nipbl Phex Lep Npat Hoxd9 Kdm6b Pax1 Socs2 Vkorc1 Cdkn1c Snapc4 Slc10a7 Pthlh Wdr4 Tbx15 Timp1 Bmper Sik3 Pappa2 Foxc1 Ihh Duoxa2 Ror2 Il6st
Evc Pax8 Col2a1 Ostm1 Fbf1 Hspg2 Evc2 Gdf5 Zfhx4 Rala Runx2 Morc2a Npr2 Runx3 Fgf9 Scx Phospho1 Ift172 Bpnt2 Mmp16 Adamts17 Nabp2 Fgfr3 Postn Xylt1
Fgf10 Cacna1s Nsun2 Cyp27b1 Dym Stac3 Tent5a Sox9 Csgalnact1 Acan Sparc Tram2 Trp63 Tnni2 Pds5b Pkdcc Tgfbr3 Gsc

Gene set: MP_ABNORMAL_FORELIMB_STYLOPOD_MORPHOLOGY
any structural anomaly of the proximal element of the forelimb including the humerus
Exact source: MP:0003854
